Organism: Mus musculus
Source: miEAA, GO Annotations indirect mature

microRNAs (6):
- mmu-miR-124-3p
- mmu-miR-15a-5p
- mmu-miR-19b-3p
- mmu-miR-329-3p
- mmu-miR-362-3p
- mmu-miR-702-3p

microRNA set: behavior (GO:0007610)
